# Slc7a10

Organism: Mus musculus
Source: miEAA, miRTarBase mature

microRNAs (3):
mmu-miR-450b-5p, mmu-miR-129-5p, mmu-miR-692
